GO term: acrosome reaction
Species: Rattus norvegicus
Database: Gene Ontology annotations
Description: The discharge, by sperm, of a single, anterior secretory granule following the sperm's attachment to the zona pellucida of the oocyte. The process begins with the fusion of the outer acrosomal membrane with the sperm plasma membrane and ends with the exocytosis of the acrosomal contents into the zona pellucida.
Identifier: GO:0007340
Parent terms: is a reproductive process; part of single fertilization
Child terms with annotated genes: acrosome matrix dispersal (1); membrane fusion involved in acrosome reaction (1); protein localization involved in acrosome reaction (1); acrosomal vesicle exocytosis (6)
Aspect: biological process
Evidence codes: IBA biological aspect of ancestor; IEA electronic annotation; ISO sequence orthology; ISS sequence or structural similarity; TAS traceable author statement

Genes annotated directly (8):
- Acr (acrosin): involved in, TAS PMID:12398221; ISS; IBA; IEA; 1 more
- Adcy3 (adenylate cyclase 3): involved in, ISS; ISO
- Garin1b (golgi associated RAB2 interactor 1B): involved in, ISS; ISO
- Pcsk4 (proprotein convertase subtilisin/kexin type 4): acts upstream of or within, ISO | involved in, ISS
- Prnd (prion like protein doppel): involved in, IEA; ISO
- Spesp1 (sperm equatorial segment protein 1): acts upstream of or within, ISO | involved in, IEA; IBA
- Tnp2 (transition protein 2): acts upstream of or within, ISO | involved in, IBA
- Trim36 (tripartite motif-containing 36): acts upstream of or within, ISO | involved in, IBA

Genes annotated directly: acts upstream of or within, ISO (8):
Lcn6 Trpc2 Glra1 Plcd4 Xndc1n Clpsl2 Glrb Iftap

Genes annotated directly: involved in, ISO (4):
- Stx2 (syntaxin 2)
- Abhd2 (abhydrolase domain containing 2, acylglycerol lipase)
- Syt8 (synaptotagmin 8)
- Syt6 (synaptotagmin 6)

Further genes annotated to more specific terms (7):
- Fer1l5 (fer-1-like family member 5)
- Glipr1l1 (GLIPR1 like 1)
- Rims1 (regulating synaptic membrane exocytosis 1)
- Rab3a (RAB3A, member RAS oncogene family)
- Zp4 (zona pellucida glycoprotein 4)
- Unc13b (unc-13 homolog B)
- Eqtn (equatorin)
